Disease: cerebellar ataxia type 47
Species: Mus musculus
Database: Alliance of Genome Resources disease annotations
Description: An autosomal dominant cerebellar ataxia characterized by adult onset of slowly progressive cerebellar ataxia or in some cases earlier onset of ataxia accompanied by delayed motor development and short stature that has material basis in heterozygous mutation in the PUM1 gene on chromosome 1p35.2.
Identifier: DOID:0111743
Synonyms: PUM1-associated developmental disability-ataxia-seizure syndrome; SCA47; spinocerebellar ataxia 47; spinocerebellar ataxia type 47
Parent terms: is a autosomal dominant intellectual developmental disorder; is a autosomal dominant cerebellar ataxia
Evidence codes: IEA electronic annotation

Associated genes (1):
- Pum1 (pumilio RNA-binding family member 1): implicated via orthology, IEA based on PUM1 (Hsa)
